Organism: Saccharomyces cerevisiae S288C
Source: Alliance of Genome Resources disease annotations
Evidence codes: IMP mutant phenotype; ISS sequence or structural similarity

Associated genes (1):
- COA6 (Coa6p): implicated, IMP PMID:30038027; ISS based on COA6 (Hsa) PMID:30038027

Further genes annotated to more specific terms (3):
- SCO1 (Cu-binding protein SCO1)
- PET191 (Pet191p)
- COX15 (Cox15p)

Disease: COX deficiency, infantile mitochondrial myopathy
A cytochrome-c oxidase deficiency disease characterized by myotonia, abnormalities of the heart and kidneys, and lactic acidosis.
Identifier: DOID:0050713
Synonyms: fatal infantile cardioencephalomyopathy due to cytochrome c oxidase deficiency; fatal infantile COX deficiency; fatal infantile cytochrome C oxidase deficiency; fatal infantile encephalocardiomyopathy
Parent terms: is a hypertrophic cardiomyopathy; is a cytochrome-c oxidase deficiency disease; is a mitochondrial encephalomyopathy
Child terms with annotated genes: mitochondrial complex IV deficiency nuclear type 2 (1); mitochondrial complex IV deficiency nuclear type 6 (1); mitochondrial complex IV deficiency nuclear type 9 (1); mitochondrial complex IV deficiency nuclear type 13 (1)
